Cell type: CD8 T cells, Blood
Species: Homo sapiens
Database: singleCellBase
Subtypes: CD8 cytotoxic T cells; CD8 effector T cells; CD8 memory T cells; CD8 naive T cells; PD-1-CD8 TILs; CD8 T lymphocytes; Act. prolif GZMA CD8 T cells; Act.GNLY CD8 T cells; Act.GZMA CD8 T cells; CD8+ T cells; Memory CD8 T cells; Vaccine-reactive CD8+ T cells; CD8 effector memory T cells; Activated CD8 
Papers: Massively parallel digital transcriptional profiling of single cells | dropClust:efficient clustering of ultra-large scRNA-seq data | Organoid Modeling of the Tumor Immune Microenvironment | Checkpoint Blockade Immunotherapy Induces Dynamic Changes in PD-1CD8 Tumor-Infiltrating T Cells | Proliferation tracing with single-cell mass cytometry optimizes generation of stem cell memory-like T cells
Tissue: Blood

Markers, PMID 28091601 (1):
CD8A

Markers, PMID 29361178 (3):
CD8A, CD8B, GZMK

Markers, PMID 30550791 (3):
NKG7 PRF1 CD8A

Markers, PMID 30550791 (4):
- CD8A (CD8 subunit alpha)
- GZMK (granzyme K)
- NKG7 (natural killer cell granule protein 7)
- S100A4 (S100 calcium binding protein A4)

Markers, PMID 30550791 (2):
- CCR7 (C-C motif chemokine receptor 7)
- CD8A (CD8 subunit alpha)

Markers, PMID 30550791 (2):
- CD3E (CD3 epsilon subunit of T-cell receptor complex)
- CD8A (CD8 subunit alpha)

Markers, PMID 30635236 (1):
CD8A

Markers, PMID 30635236 (1):
CD8A

Markers, PMID 30635236 (1):
CD8A

Markers, PMID 30742126 (1):
CD8A

Markers, PMID 31022373 (1):
CD8A

Markers, PMID 31118283 (1):
- NKG7 (natural killer cell granule protein 7)

Markers, PMID 31118283 (1):
- NKG7 (natural killer cell granule protein 7)

Markers, PMID 31235963 (1):
- CD8A (CD8 subunit alpha)

Markers, PMID 31311800 (2):
- STMN1 (stathmin 1)
- TUBA1B (tubulin alpha 1b)

Markers, PMID 31311800 (1):
- NKG7 (natural killer cell granule protein 7)

Markers, PMID 31311800 (3):
CD8A, IL32, GZMA

Markers, PMID 31316748 (1):
CD8A

Markers, PMID 31332193 (2):
- CD3D (CD3 delta subunit of T-cell receptor complex)
- CD8A (CD8 subunit alpha)

Markers, PMID 31405383 (1):
CD8B

Markers, PMID 31413301 (2):
- CD69 (CD69 molecule)
- CD25

Markers, PMID 31413301 (1):
CD38

Markers, PMID 31591579 (2):
- B3GAT1 (beta-1,3-glucuronyltransferase 1)
- CD38 (CD38 molecule)

Markers, PMID 31915375 (2):
CD3D, CD8A

Markers, PMID 32070398 (2):
CD3, CD8A

Markers, PMID 32070398 (2):
- CD3
- CD8A (CD8 subunit alpha)

Markers, PMID 32094169 (3):
CD8A, IL7R, CD3E

Markers, PMID 32103029 (4):
CD3D, CD8A, CD8B, GZMB

Markers, PMID 32377375 (3):
GNLY, GZMB, PRF1

Markers, PMID 32377375 (1):
- GZMK (granzyme K)

Markers, PMID 32377375 (3):
TCF7, LEF1, CCR7

Markers, PMID 32402279 (3):
- CD27 (CD27 molecule)
- CD8A (CD8 subunit alpha)
- NKG7 (natural killer cell granule protein 7)

Markers, PMID 32402279 (3):
CD8A, CD3D, CCR7

Markers, PMID 32554932 (10):
APOBEC3G CCL5 CD3D CD3E CD8A CMC1 DUSP2 GZMK JUN TRBC2

Markers, PMID 32620560 (18):
CD38, CXCR5, MKI67, ITGAE, ITGA1, CD28, CD244, CD25, Perforin, FAS, TIGIT, CD45RA, HAVCR2, PD-1, CCR7, Lag-3, GZMB, ENTPD1

Markers, PMID 32620560 (12):
- CD38 (CD38 molecule)
- CCR7 (C-C motif chemokine receptor 7)
- Lag-3
- HAVCR2 (hepatitis A virus cellular receptor 2)
- Perforin
- GZMB (granzyme B)
- ENTPD1 (ectonucleoside triphosphate diphosphohydrolase 1)
- CD244 (CD244 molecule)
- PD-1
- CD45RA
- TIGIT (T cell immunoreceptor with Ig and ITIM domains)
- CD28 (CD28 molecule)

Markers, PMID 32650816 (1):
- CD8A (CD8 subunit alpha)

Markers, PMID 32707001 (4):
- CD8A (CD8 subunit alpha)
- LYAR (Ly1 antibody reactive)
- TRGC2 (T cell receptor gamma constant 2)
- ZNF683 (zinc finger protein 683)

Markers, PMID 32747814 (10):
CD3D, CD3E, CD79A, CD8A, CD8B, GZMA, GZMB, IL7R, MS4A1, NKG7

Markers, PMID 32764665 (4):
- CCR7 (C-C motif chemokine receptor 7)
- CD3D (CD3 delta subunit of T-cell receptor complex)
- IL7R (interleukin 7 receptor)
- PTPRC (protein tyrosine phosphatase receptor type C)

Markers, PMID 32826327 (9):
CD8A FGFBP2 GNLY GZMB GZMH HLA-G LAG3 NKG7 PDCD1

Markers, PMID 32881995 (3):
CD8A, HAVCR2, LAG3

Markers, PMID 32881995 (2):
- IL7R (interleukin 7 receptor)
- SELL (selectin L)

Markers, PMID 32415749 (2):
- CD8A (CD8 subunit alpha)
- GZMB (granzyme B)

Markers, PMID 33226961 (1):
CD8A

Markers, PMID 33171100 (12):
CCL3 CCL4 CCR7 CST7 GZMA GZMB IFNG LEF1 NKG7 PRF1 SELL TCF7

Markers, PMID 33171100 (9):
- HAVCR2 (hepatitis A virus cellular receptor 2)
- LEF1 (lymphoid enhancer binding factor 1)
- CTLA4 (cytotoxic T-lymphocyte associated protein 4)
- LAG3 (lymphocyte activating 3)
- SELL (selectin L)
- TIGIT (T cell immunoreceptor with Ig and ITIM domains)
- CCR7 (C-C motif chemokine receptor 7)
- TCF7 (transcription factor 7)
- PDCD1 (programmed cell death 1)

Markers, PMID 33171100 (6):
TCF7 SELL TYMS LEF1 CCR7 MKI67

Markers, PMID 33270695 (3):
CD3E, CD4, CD8A

Markers, PMID 33303615 (7):
SELL, LEF1, CD27, IL7R, TCF7, S1PR1, KLF2

Markers, PMID 33303615 (4):
- CD38 (CD38 molecule)
- IFNG (interferon gamma)
- MKI67 (marker of proliferation Ki-67)
- TNF (tumor necrosis factor)
